buccopharyngeal membrane endoderm
Mus musculus, Alliance of Genome Resources curated wild-type expression

Identifier: EMAPA:16261
Parent terms: is a alimentary system endoderm; part of buccopharyngeal membrane
Aspect: anatomical structure

Genes expressed here (2):
- Hs6st1 (heparan sulfate 6-O-sulfotransferase 1): (TS13, RNA in situ) PMID:15499561
- Nkx2-3 (NK2 homeobox 3): (TS13, RNA in situ) PMID:12141427
